Pathway: Type II Na+ Pi cotransporters
Species: Rattus norvegicus
Database: Reactome, Enrichment Map gene sets
Identifier: 10185547
Note: members projected from human orthologs

Genes (3):
Slc34a1, Slc34a2, Slc34a3
